# peroxiredoxin activity

Organism: Rattus norvegicus
Source: Gene Ontology annotations
Aspect: molecular function
Evidence codes: IDA direct assay; IEA electronic annotation; ISO sequence orthology

Catalysis of the reaction: [protein]-dithol + ROOH = [protein]-disulfide + H2O + ROH.

Genes annotated directly (2):
- Prdx1 (peroxiredoxin 1): enables, IDA PMID:11350800; IDA PMID:7488219; IEA
- Park7 (Parkinsonism associated deglycase): enables, ISO

Genes annotated directly: enables, IEA (5):
Prdx6, Prdx2, Prdx1l1, Prdx3, Prdx4

Further genes annotated to more specific terms (2):
- Gpx5 (glutathione peroxidase 5)
- Prdx5 (peroxiredoxin 5)

Identifier: GO:0051920
Synonyms: PRDX activity; Prx activity
Parent terms: is a peroxidase activity
Child terms with annotated genes: thioredoxin-dependent peroxiredoxin activity (7)
